1-(3-Chlorophenyl)piperazine CTD 00000782
Homo sapiens, Enrichr library DSigDB

Set type: genes related to a drug: targets, kinase assay hits, perturbation signatures and literature links
Resource: http://tanlab.ucdenver.edu/DSigDB/DSigDBv1.0/

Genes (15):
CYP1A2, CYP2D6, CYP3A4, GABBR2, GABRA1, GABRB2, GABRG2, HTR1D, HTR1E, HTR2A, HTR2B, HTR2C, NR1I2, PRL, THRB
